Organism: Homo sapiens
Source: Enrichr library Rummagene kinases
Set type: gene sets mined from supplementary tables of open-access papers
Resource: https://rummagene.com/

Genes (27):
ELL2, ADAMTS12, TMCO4, VSTM2L, LATS2, IGIP, FGD5, MPHOSPH8, RNPC3, DEPDC1B, MYH14, NIPAL2, PRR15, FAM78A, BTF3L4, MTR, RGMB, PPARA, DPP8, RPP14, DNAJA2, GNPDA2, NAA15, ERICH1, KDM1B,
CCDC136, NEDD4L

Gene list: PMC3470785-NIHMS377161-supplement-14.pdf-358-ACVRL1 ACVRL1
Study: PMC3470785
